Gene set: A375 SKIN CJ1
Species: Homo sapiens
Database: Enrichr library DepMap CRISPR GeneDependency CellLines 2023
Set type: genes whose CRISPR knockout reduces the fitness of a cancer cell line
Resource: https://depmap.org/

Genes (521):
SLC4A7, HEATR3, KDM8, DPM3, SETD5, MRPL50, DSCC1, RANBP1, BCS1L, ETS1, LIN37, XRCC4, LCMT1, LARS2, HAPSTR1, GCN1, PEA15, COX14, SPG21, ANKRD11, PPA2, RHOA, MRPL30, TRIT1, CEND1,
RPRD1B, MDC1, HSP90AB1, CERS2, SLC4A1AP, UQCR10, ADAT2, EXOC7, TMEM127, CDS2, BCAR3, CHD1, KIF14, IPPK, ZNF236, GPI, PBX2, RELA, AVPR1A, TRIM28, CXXC1, CUL2, PARN, STRIP1, POLG2,
MAP2K1, ZWILCH, NDUFB8, ODF1, LIAS, MRPS31, ITPA, OLFML3, ODR4, MRPL19, QRSL1, COA3, XYLT2, PHF12, COX4I1, MDM4, SDHB, SNRNP48, TAF13, UBE4B, ATRX, C1QBP, MTHFD1, C1D, HSPA14,
PDCL3, MRPL20, SRM, DROSHA, MTRFR, USE1, OR7G1, PEX5L, MAP1LC3B2, POT1, SLC25A1, RRAGA, STIP1, AAAS, GNA13, CTBP2, MRPS28, PYGO2, GLRX5, PUS7, TMEM80, GET4, RNASEH2C, MATR3, DLST,
MRPL24, RNASEH2A, DARS2, EFR3A, ILK, DIDO1, KMT2A, TBC1D20, G6PD, NKTR, SPEN, CD2BP2, TAF4, ATMIN, VPS52, SCO1, SSBP1, LAMTOR4, AARS2, BLTP2, ATIC, MTERF3, MRPL18, MECR, FUS,
SDHAF1, CEP55, ZNF593, GLRX3, FERMT2, MORF4L1, GFM1, UQCC3, NDUFB2, CDIN1, OXSM, PTK2, SLC7A1, PSMG1, TSLIG3B, MRE11, CDK6, WDR59, MRPS15, MTERF4, NDUFAF6, MRPL23, RTN4IP1, RCC1L, NDUFAF7,
NAGPA, CEP85, GTPBP8, BRD2, CIT, SHLD2, MRPL15, PARS2, ASH2L, SDHA, MRPL12, UBIAD1, CWC25, RBSN, RAB18, SLC39A10, MRPL3, CIRSR, DDX1, HEMK2, TUBE1, FUBP1, ENO1, EPC1, ETV5,
ZCCHC7, RBM10, OR7G2, TFB1M, ABHD17A, HCFC1R1, HSF1, GATAD2A, TMEM242, MDM2, PKN2, FGFR1OP2, POLR1G, ZNF622, C18ORF21, GSDMA, PGM3, RPUSD3, PDCD6IP, DHX30, FAM50A, PPP6C, FRG2C, HSD17B10, ELF2,
CDH2, SDHAF2, CYS1, ENPP7, NXT1, CASC3, H3-4, NDUFA6, HUS1, MRPL13, ELAVL1, ZFP36L2, WWTR1, WDR83OS, NFU1, ANKRD65, RBM12, HAPLN2, RBBP7, IREB2, TTC14, TIPRL, GCSH, TRMT61A, MT2A,
TEAD1, ALX3, FRG1, UGP2, CHTOP, EXOC2, CNBP, LDB1, YEATS2, C3orf38, MTFMT, GRSF1, POTEH, NDUFA9, DUSP4, SUZ12, NDUFAF3, POLE3, EMC2, FPGS, ZNF98, TLCD1, PPP4R3A, NOA1, UQCRB,
ASPM, CIP2A, CNOT9, GMNN, CCNT1, MTIF2, EARS2, NAA35, KRTAP5-3, MTG1, TRUB2, IWS1, MRPS2, PPM1D, RFK, NDUFS2, TAF3, COA7, TPRKB, IGF1R, TMEM167A, FOXRED1, TARBP2, DRAP1, MRPL14,
ATXN7L3, ISCA1, TACC3, SSX3, FOXD4L5, CAD, TSC2, PDCD6, KRABD5, METTL1, ZFX, MRPS35, PMM2, MUS81, UNC50, TMCO6, SAMD4B, JMJD6, NDUFA13, RNF168, UFM1, NDUFS1, GON4L, FBLIM1, PRORP,
SLC38A2, VCL, SETD1B, TLN1, SEPHS1, KAT7, TOX4, IDH3A, CHTF8, GOLGA6D, ESCO2, VPS45, NPEPPS, SOX10, ZEB2, DCPS, COXFA4, MRPS9, CYC1, ARHGEF1, PDCL, FANCM, ITGAV, MSL1, RRP36,
ATP23, RARS2, ABHD11, PFAS, CRK, TWNK, MEN1, EXO1, NDUFV2, NSUN4, MRPS25, USP1, XRCC2, WDR73, ALG10B, H4C5, ZNF687, MRPS18B, FURIN, MRPS26, MIMS1, BRCA1, TBC1D10C, MRPL54, TMX2,
RPIA, ATXN10, SETD2, RTRAF, MRPS6, PRAMEF18, MRPL48, TEAD4, TUBD1, EPC2, GART, NDUFA8, PSME3, PERP, LSM12, GADD45GIP1, PFDN4, ANKRD40, EMC1, MRM2, POLG, GATC, MRPS17, TEN1, STT3A,
GOT2, LIG3, KNTC1, WARS2, IFNA21, NSMCE2, ZNF468, RASA4, COA6, RTTN, PNISR, DNAJC2, NUP35, TUBB4B, ACAD9, PET117, COX6B1, PIAS1, MCMBP, PSME1, CCDC74A, UFL1, COG2, SCG5, ZRANB2,
MRPL44, CADM4, DHODH, FASN, OST4, KRTAP9-6, LGALS9, RAB3GAP1, COG5, UBA5, IMPDH2, BARD1, ADSS2, RAPGEF1, COX5B, UQCC1, VPS54, WDR4, USP17L10, TMSB10, ITPK1, CMTR2, CHCHD3, LEMD2, TDP2,
PPP2R2A, NME2, MRPL58, NACA2, H2AC8, ATP5PO, PTGER3, NISCH, ELOF1, NFYA, SLC3A2, NDUFA5, WAC, MIPEP, SPTSSA, CTDNEP1, ERAL1, METTL23, SINHCAF, MRPL22, B3GAT3, PIGX, XPO4, DNLZ, COA5,
CARM1, CPOX, UBE3D, CEP152, OR2L5, NCKAP1, NR2C2AP, BET1, HEXIM1, TKT, MRPL40, MRPS27, DICER1, ACSL3, CIAO2A, PINX1, KHSRP, PRPH, UMPS, HNRNPA1, H2AC7, COX18, KHDC1, DPY30, SLC16A1,
UQCRQ, HARS2, LYSET, CLCC1, UBA6, BAP1, PRPF39, OR10H1, SURF4, TRMT10C, PPM1G, NDUFS7, RAB3GAP2, PARL, CTRB2, EMC6, CCDC6, PPP6R2, BRAF, FOSL1, PDSS1, SCAF1, ENAH, BRI3, SLC25A26,
PTCD1, KATNB1, FARS2, NDUFAF4, HK2, MTRF1L, DDRGK1, CDK5RAP3, GOLGA8R, BMPR1A, THAP12, PIGH, COX6C, MGAT1, NDE1, THOC6, CSDE1, DOT1L, PMVK, C9orf78, SVBP
